Organism: Homo sapiens
Source: Rat Genome Database disease ontology annotations
Evidence codes: IAGP association of genotype and phenotype; IEP expression pattern

Genes annotated directly (5):
- CD19 (CD19 molecule): IAGP from ClinVar PMID:25741868
- CD79A (CD79a molecule): IAGP from ClinVar PMID:25741868
- IFNG (interferon gamma): IEP PMID:9042436
- NFKB1 (nuclear factor kappa B subunit 1): IAGP from ClinVar PMID:25741868
- TERT (telomerase reverse transcriptase): IAGP from ClinVar PMID:25741868

Disease: selective IgG deficiency disease
A dysgammaglobulinemia that is characterized by isolated deficiency of an IgG subclass, normal total IgG levels, and subsequent increased susceptibility to recurrent infections, atopic disease, and autoimmune conditions.
Identifier: DOID:14176
Synonyms: IgG Deficiencies; IgG Deficiency; immunoglobin G subclass deficiency; selective deficiency of IgG; selective IgG Immunodeficiency; selective immunoglobulin G deficiency
Parent terms: is a dysgammaglobulinemia
